# lipid droplet formation

Organism: Danio rerio
Source: Gene Ontology annotations
Aspect: biological process
Evidence codes: IBA biological aspect of ancestor; IEA electronic annotation; IMP mutant phenotype; ISS sequence or structural similarity

A process that results in the assembly, arrangement of constituent parts of a lipid droplet.

Genes annotated directly (6):
- aup1 (AUP1 lipid droplet regulating VLDL assembly factor): involved in, ISS
- bscl2 (BSCL2 lipid droplet biogenesis associated, seipin): involved in, IEA
- bscl2l (BSCL2 lipid droplet biogenesis associated, seipin, like): involved in, IEA
- fitm1l (fat storage inducing transmembrane protein 1, like): involved in, ISS; IBA; IEA
- fitm2 (fat storage inducing transmembrane protein 2): involved in, ISS; IBA
- rnf213a (ring finger protein 213a): involved in, IMP PMID:30705059

Genes annotated directly: involved in, IBA (4):
- cds1 (CDP-diacylglycerol synthase 1)
- fitm1 (fat storage inducing transmembrane protein 1)
- si:ch211-11n16.2 (si:ch211-11n16.2)
- zfyve1 (zinc finger, FYVE domain containing 1)

Identifier: GO:0140042
Synonyms: adiposome formation; lipid body formation; lipid particle formation
Parent terms: is a lipid droplet organization; is a membraneless organelle assembly; part of lipid storage
